Curated Gene Ontology annotations of one organism
Evidence codes: IDA direct assay

glucan endo-1,3-beta-D-glucosidase activity (molecular function, GO:0042973)
- ENG1 (Glucan endo-1,3-beta-D-glucosidase 1): enables, IDA PMID:34801773

polysaccharide catabolic process (biological process, GO:0000272)
- ENG1: involved in, IDA PMID:34801773

Organism: Rhizomucor miehei
